Organism: Candida albicans SC5314
Source: Gene Ontology annotations
Aspect: molecular function
Evidence codes: IBA biological aspect of ancestor

Genes annotated directly (3):
- CAALFM_C100630WA (uncharacterized protein): enables, IBA
- DLD1 (Dld1p): enables, IBA
- DLD2: enables, IBA

GO term: D-lactate dehydrogenase (NAD+) activity
Catalysis of the reaction: (R)-lactate + NAD+ = H+ + NADH + pyruvate.
Identifier: GO:0008720
Parent terms: is a D-lactate dehydrogenase activity; is a (2R)-2-hydroxyacid dehydrogenase (NAD+) activity
